Relations of Homo sapiens NDST1 in curated interaction databases, through Pathway Commons

NDST1 interacts with BAGE2 (BioGRID) [PMID 33961781]; C1orf54 (BioGRID) [PMID 33961781]; CCL3 (BioGRID) [PMID 33961781]; CD83 (IntAct/BioGRID) [PMID 28514442, 33961781]; CEACAM8 (BioGRID) [PMID 33961781]; CLEC12B (BioGRID) [PMID 33961781]; CPEB4 (BioGRID) [PMID 22939629]; EXT1 (IntAct) [PMID 35137078]; EXT2 (IntAct) [PMID 35137078]; GALNT10 (BioGRID) [PMID 33961781]; HLA-E (BioGRID) [PMID 26186194, 33961781]; HPN (BioGRID) [PMID 33961781]; IDS (BioGRID) [PMID 26186194, 33961781]; LCN6 (BioGRID) [PMID 33961781]; LCOR (IntAct) [PMID 35914814]; NAAA (IntAct/BioGRID) [PMID 26186194, 28514442, 33961781]; NDST2 (BioGRID) [PMID 33961781]; NDST4 (BioGRID) [PMID 33961781]; NRROS (IntAct/BioGRID) [PMID 28514442, 33961781]; PDGFRA (BioGRID) [PMID 33961781]; PLAUR (IntAct/BioGRID) [PMID 26186194, 28514442, 33961781]; RLN1 (BioGRID) [PMID 33961781]; RUNX1 (IntAct) [PMID 35914814]; SCGB2A1 (BioGRID) [PMID 33961781]; SCGB2A2 (BioGRID) [PMID 33961781].
NDST1 interacts with ST14 (BioGRID) [PMID 33961781]; TAFAZZIN (IntAct/BioGRID) [PMID 26186194, 28514442, 33961781]; TGOLN2 (BioGRID) [PMID 35696571]; TMEM106A (BioGRID) [PMID 33961781]; TMEM132A (IntAct/BioGRID) [PMID 26496610]; TOP3B (BioGRID) [PMID 35748872]; VIRMA (BioGRID) [PMID 29507755]; XRCC5 (IntAct/BioGRID) [PMID 26496610].